Organism: Homo sapiens
Source: DisGeNET, all sources
Class: Disease or Syndrome

Score 0.3 or more (1):
TFRC

Score below 0.1, mostly text-mined (11):
- PLAAT4 (phospholipase A and acyltransferase 4)
- RIGI (RNA sensor RIG-I)
- ROBO3 (roundabout guidance receptor 3)
- DAG1 (dystroglycan 1)
- DDX3X (DEAD-box helicase 3 X-linked)
- PML (PML nuclear body scaffold)
- RBBP6 (RB binding protein 6, ubiquitin ligase)
- PRKRA (protein activator of interferon induced protein kinase EIF2AK2)
- LARGE1 (LARGE xylosyl- and glucuronyltransferase 1)
- TMBIM4 (transmembrane BAX inhibitor motif containing 4)
- ZNF415 (zinc finger protein 415)

Disease: Infections, Arenavirus
UMLS: C0205671
